# SDHB

Organism: Homo sapiens
Source: Harmonizome dataset Pathway Commons Protein-Protein Interactions
Set type: interacting protein
Association: protein-protein associations from low-throughput or high-throughput protein-protein interaction data
Measurement: association by data aggregation

succinate dehydrogenase complex, subunit B, iron sulfur (Ip). Complex II of the respiratory chain, which is specifically involved in the oxidation of succinate, carries electrons from FADH to CoQ. The complex is composed of four nuclear-encoded subunits and is localized in the mitochondrial inner membrane. The iron-sulfur subunit is highly conserved and contains three cysteine-rich clusters which may comprise the iron-sulfur centers of the enzyme. Sporadic and familial mutations in this gene result in paragangliomas and pheochromocytoma, and support a link between mitochondrial dysfunction and tumorigenesis. [provided by RefSeq, Jul 2008] (NCBI Entrez Gene Database, 6390)

Genes (939):
AARS1, ABCA1, ABCE1, ACACA, ACADM, ACAT1, ACO2, ACOX1, ACP1, ACSM3, ACTA2, ACTB, ACTBL2, ACTC1, ACTN1, ACTN4, ACTR2, ACTR3, ADAMTSL4, AFDN, AGL, AGO1, AGO2, AHCY, AHNAK,
AIFM1, AIMP2, AK2, AKR7A2, ALB, ALDH18A1, ALDH2, ALDH3A2, ALDH9A1, ALDOA, ALDOC, ALYREF, AMPD1, ANK2, ANKHD1, ANKRD17, ANP32B, ANXA1, ANXA2, ANXA4, ANXA7, AP2A1, AP2M1, AP2S1, APOBEC3B,
APOE, APRT, ARCN1, ARF1, ARF5, ARG1, ARL2, ARPC3, ATAD3A, ATG3, ATG4B, ATG7, ATP1A2, ATP5F1A, ATP5F1B, ATP5F1C, ATP5ME, ATP5MG, ATP5PO, ATXN2L, BAG4, BCAS2, BCKDHA, BLVRB, BOLA2,
BRIX1, BUB3, BYSL, C18orf32, C1QBP, C8orf33, CACYBP, CAD, CALML5, CALR, CAND1, CANX, CAPN1, CAPNS1, CAPRIN1, CAPZA1, CAPZB, CARM1, CAT, CBL, CBR3, CBS, CBX3, CCAR1, CCT2,
CCT3, CCT4, CCT5, CCT6A, CCT7, CCT8, CD2AP, CDC5L, CDK1, CDK4, CFL1, CHCHD3, CHD4, CHMP2A, CHMP4B, CIRBP, CKB, CLIC1, CLTA, CLTC, CLTCL1, CNBP, CNN3, CNOT1, COA6,
COASY, COPA, COPS5, CORO1C, COXFA4, CPSF1, CPSF6, CPSF7, CRKL, CSE1L, CSNK1A1, CSNK2B, CSTB, CTPS1, CTSA, CTSD, CTSH, CUL1, CUL2, CUL3, CYCS, CYP2C8, CYP4Z2P, DAP3, DARS1,
DAZAP1, DBN1, DCD, DDB1, DDOST, DDX1, DDX17, DDX18, DDX21, DDX24, DDX27, DDX39B, DDX3X, DDX42, DDX5, DDX6, DECR1, DGAT2L7P, DHX15, DHX16, DHX30, DHX57, DHX9, DIAPH1, DKC1,
DLAT, DLD, DNAAF4, DNAJA1, DNAJB1, DNAJC10, DNAJC7, DNM2, DNMT1, DOK1, DRG1, DSC2, DSG1, DSP, DUT, DYNC1H1, EBNA1BP2, ECH1, EDC4, EEF1A1, EEF1A2, EEF1B2, EEF1D, EEF1G, EEF2,
EFTUD2, EIF2S1, EIF3A, EIF3C, EIF3D, EIF3E, EIF3I, EIF3K, EIF3L, EIF4A1, EIF4A3, EIF4E, EIF4G1, EIF4G2, EIF4H, EIF5A, EIF5A2, EIF6, ELAVL1, EMD, ENO1, ENO2, EPDR1, EPN1, EPPK1,
EPRS1, EPS15, EPS15L1, ERLIN1, ESD, ESYT1, ETF1, EWSR1, EXOSC1, EXOSC10, EXOSC2, EXOSC4, EXOSC9, EZR, F7, FAM91A1, FARSB, FASN, FAU, FBL, FERMT3, FKBP4, FLCN, FLG2, FLNA,
FLNB, FLNC, FLOT1, FLOT2, FNIP1, FSCN1, FTSJ3, FUBP1, FUBP3, FUS, FXN, G3BP1, GABARAP, GABARAPL1, GABARAPL2, GALK1, GANAB, GAPDH, GAR1, GART, GCN1, GEM, GFAP, GLA, GLRX3,
GMPPA, GMPS, GNAI3, GNB1L, GNL3, GOLGA7, GP1BB, GPC4, GPC6, GRB2, GRSF1, GRWD1, GSN, GSTK1, GSTP1, GTF2B, GTF2I, GYG1, GYS1, H1-0, H1-10, H1-2, H1-4, H2AC4, H2AZ2,
H2BC13, H2BC21, H3-4, H4C6, HACD3, HADHA, HADHB, HAT1, HBA2, HBE1, HBG1, HBG2, HBZ, HEATR1, HIP1, HIP1R, HK2, HLA-B, HMGA1, HMGB2, HNRNPA0, HNRNPA1, HNRNPA2B1, HNRNPA3, HNRNPAB,
HNRNPC, HNRNPD, HNRNPDL, HNRNPF, HNRNPH1, HNRNPH2, HNRNPH3, HNRNPK, HNRNPL, HNRNPM, HNRNPR, HNRNPU, HNRNPUL1, HNRNPUL2, HP1BP3, HPRT1, HSD17B10, HSD17B4, HSDL2, HSP90AA1, HSP90AA2P, HSP90AB1, HSP90B1, HSPA1B, HSPA1L,
HSPA4, HSPA5, HSPA6, HSPA7, HSPA8, HSPA9, HSPB1, HSPD1, HSPE1, HSPH1, IARS1, IGF2BP1, IGF2BP2, IGF2BP3, IGF2R, IGHG1, IGHG2, IGHM, IGKV1-5, IKBKE, ILF2, ILF3, IMMT, IMPDH2, INPPL1,
IPO5, IPO7, IQGAP1, IST1, ITGA4, ITGA5, ITSN2, IWS1, JUP, KARS1, KBTBD6, KCNH2, KEAP1, KHSRP, KIDINS220, KIF2C, KPNA2, KPNB1, KRT1, KRT10, KRT13, KRT14, KRT16, KRT17, KRT19,
KRT2, KRT24, KRT3, KRT4, KRT5, KRT6A, KRT6B, KRT6C, KRT71, KRT75, KRT76, KRT77, KRT8, KRT82, KRT9, KYAT3, LAMTOR2, LARP1, LARS1, LDHA, LETM2, LGALS1, LGALS3BP, LGALS7B, LGMN,
LLGL1, LMNA, LMNB1, LONP1, LRPPRC, LRRC59, LSM2, LSM3, LYAR, LYPLA1, LYPLA2, MACF1, MACROD1, MACROH2A1, MAP4, MAPK1, MAPRE1, MARS1, MATR3, MBNL1, MCC, MCM2, MCM3, MCM4, MCM5,
MCM7, MDH2, MDN1, MEMO1, MIF, MOV10, MPP2, MRPL19, MRPL20, MRPL40, MRPL43, MRPL45, MRPS10, MRPS23, MRPS5, MRTO4, MSH6, MTHFD1, MTREX, MYBBP1A, MYH9, MYL6, MYO18A, NAA15, NAA38,
NACA, NAP1L1, NAPA, NBR1, NCOA7, NDUFA10, NDUFA2, NDUFA9, NDUFB11, NDUFB6, NDUFB9, NDUFS1, NDUFS3, NDUFV2, NEDD4, NEK9, NIF3L1, NIP7, NIPSNAP1, NIPSNAP2, NKRF, NME1, NONO, NOP2, NOP56,
NPM1, NQO1, NRF1, NSMAF, NSUN2, NTPCR, NUCLEOLIN, NUDC, NUDT1, NUDT16L1, NUDT21, NUP155, NUP188, NUP210, NUP214, NUP88, NUP93, NXF1, OCIAD1, OXA1L, PABPC1, PABPC4, PABPN1, PAFAH1B3, PAICS,
PARP1, PCBD1, PCBP1, PCBP2, PCM1, PCMT1, PDCD10, PDCD6, PDCD6IP, PDHA1, PDHB, PDIA3, PDIA6, PDXK, PES1, PFDN2, PFKL, PFKP, PFN1, PFN2, PGAM2, PGAM5, PGK1, PHB1, PHB2,
PHF5A, PHGDH, PI4KA, PICALM, PIGS, PIK3R2, PIK3R5, PIN1, PIP, PKM, PKP1, PLEC, PLOD1, PLOD3, PLRG1, PLS3, PMVK, PNP, POF1B, POFUT2, POLR1A, POLR2A, PPA1, PPIA, PPID,
PPIH, PPIL1, PPP1CA, PPP1CB, PPP1CC, PPP2CA, PPP2R1A, PPP2R2B, PPT1, PRDX1, PRDX2, PRDX3, PRDX4, PRDX6, PRH2, PRKAA1, PRKAG1, PRKCI, PRKCZ, PRKDC, PRMT1, PRMT5, PRPF19, PRPF3, PRPF38B,
PRPF39, PRPF6, PRPF8, PRPH, PRRC2C, PSMA1, PSMA4, PSMA6, PSMA7, PSMB1, PSMB2, PSMB5, PSMC3, PSMC4, PSMC5, PSMC6, PSMD11, PSMD12, PSMD13, PSMD2, PSMD3, PSMD9, PSME3, PTBP1, PTGES3,
PTPN11, PTPN23, PUF60, PUM1, PWP1, PYCR1, QARS, QKI, QPCT, RAB10, RAB15, RAB1A, RAB33B, RAB35, RAB39A, RAB3GAP2, RAB7A, RAC1, RAC2, RACK1, RAN, RANBP1, RANBP6, RAP1B, RAP2B,
RARS1, RAVER1, RBBP4, RBBP6, RBM14, RBM28, RBM3, RBM34, RBM39, RBM4, RBMX, RBMXL2, RCBTB1, RCC1, RCC2, RCN2, RDX, RFC4, RFC5, RNMT, RO60, RPA1, RPF2, RPL10, RPL10A,
RPL10L, RPL11, RPL12, RPL13, RPL13A, RPL14, RPL15, RPL17, RPL18, RPL18A, RPL19, RPL21, RPL22, RPL23, RPL23A, RPL24, RPL26, RPL26L1, RPL27, RPL28, RPL3, RPL30, RPL31, RPL32, RPL35,
RPL36, RPL37A, RPL38, RPL4, RPL5, RPL6, RPL7, RPL7A, RPL7L1, RPL8, RPLP0, RPLP1, RPLP2, RPN1, RPS10, RPS11, RPS13, RPS14, RPS15A, RPS16, RPS17, RPS18, RPS19, RPS2, RPS20,
RPS21, RPS23, RPS24, RPS25, RPS26, RPS27, RPS28, RPS3, RPS3A, RPS4X, RPS5, RPS6, RPS7, RPS8, RPS9, RPSA, RPTN, RRP1, RRS1, RSL1D1, RTCB, RUVBL2, S100A11, S100A16, S100A7,
S100A8, S100A9, SAMHD1, SAR1B, SARS1, SART3, SCAP, SCRIB, SDCBP, SDHA, SDHC, SDHD, SEC23A, SEC23B, SEC24A, SEC24B, SEC24C, SEC31A, SEPTIN7, SERBP1, SERPINB13, SERPINB2, SERPINB3, SERPINB4, SF1,
SF3B1, SF3B3, SFN, SFPQ, SLC25A22, SLC25A3, SLC25A5, SLC25A6, SLC2A1, SLIRP, SLK, SMARCA4, SMARCA5, SMARCB1, SMCHD1, SND1, SNRNP200, SNRNP70, SNRPA, SNRPB, SNRPC, SNRPD1, SNRPD2, SNRPD3, SNRPE,
SNRPF, SNRPG, SNX3, SPNS1, SPRY2, SPTAN1, SPTBN1, SQSTM1, SRI, SRM, SRP14, SRP9, SRRM2, SRRT, SRSF1, SRSF10, SRSF3, SRSF5, SRSF6, SRSF7, SRSF9, SSB, SSBP1, SSR4, SSRP1,
STAT5B, STBD1, STIP1, STMN1, STOM, STON2, SUPT16H, SYK, SYNCRIP, TAF15, TAGLN2, TARDBP, TARS1, TBC1D15, TBC1D2B, TCERG1, TCP1, TEFM, TENM3, TEX10, TF, TFAM, TFG, TGM1, THOC6,
TIA1, TIAL1, TIMM50, TMED10, TMED2, TMEM160, TMPO, TNPO1, TNRC6B, TOMM34, TOMM40, TOMM7, TOP1, TOP2A, TP53BP1, TPI1, TPR, TRA2A, TRAP1, TRIM21, TSR1, TSR2, TTC9C, TTLL12, TUBA1C,
TUBA4A, TUBB, TUBB1, TUBB2A, TUBB4B, TUBB6, TUFM, TXN, TYMS, U2AF1, U2AF2, U2SURP, UBA52, UBAP2L, UBC, UBE2M, UBE2NL, UBL5, UBR4, UCK2, UNC80, UPF1, UQCRFS1, UTP18, VAMP8,
VAPA, VARS1, VASP, VCAM1, VCL, VCP, VDAC1, VDAC2, VIM, VPS35, VTA1, VTN, WBP2, WDFY3, WDR11, WDR36, WDR45B, WDR77, XPO1, XPO5, XRCC5, XRCC6, XRN1, XRN2, YAE1,
YARS1, YBX1, YBX3, YES1, YTHDC2, YTHDF2, YWHAB, YWHAE, YWHAQ, YWHAZ, ZC3H4, ZC3HAV1L, ZNF510, ZYX

Link: http://www.ncbi.nlm.nih.gov/gene/6390
